Organism: Aspergillus nidulans FGSC A4
Source: Gene Ontology annotations
Aspect: biological process
Evidence codes: IBA biological aspect of ancestor; IEA electronic annotation

Genes annotated directly (3):
- ANIA_00490 (putative CTP synthase): involved in, IBA
- ANIA_00919 (uncharacterized protein): involved in, IBA
- ANIA_10131 (dihydroorotase): involved in, IEA

Further genes annotated to more specific terms (6):
pyrG, ANIA_05884, cpa-1, ANIA_05909, pyrABCN, ura6

GO term: pyrimidine nucleobase biosynthetic process
The chemical reactions and pathways resulting in the formation of pyrimidine nucleobases, 1,3-diazine, organic nitrogenous bases.
Identifier: GO:0019856
Synonyms: pyrimidine base anabolism; pyrimidine base biosynthesis; pyrimidine base biosynthetic process; pyrimidine base formation; pyrimidine base synthesis
Parent terms: is a pyrimidine nucleobase metabolic process; is a nucleobase biosynthetic process; is a pyrimidine-containing compound biosynthetic process
Child terms with annotated genes: 'de novo' pyrimidine nucleobase biosynthetic process (7)
